# PMC5827181 F2

Organism: Homo sapiens
Source: Enrichr library PFOCR Pathways 2023
Set type: genes read from a pathway figure of a published paper
Resource: https://pfocr.wikipathways.org/

Genes (9):
BCL10 BCR MALT1 TNFRSF4 TRAF2 TRAF3 TRAF4 TRAF5 TRAF6

Study: PMC5827181
